CNN3 (Homo sapiens): relations recorded in MSigDB transcription factor motif sets

CNN3 has its expression controlled by ATF1; ATF3; HOXA4; LEF1; MAZ; POU3F2; PRRX2; SOX9; TEAD1; VSX1.